trehalose transport
Escherichia coli K-12, Gene Ontology annotations

The directed movement of trehalose into, out of or within a cell, or between cells, by means of some agent such as a transporter or pore. Trehalose is a disaccharide that consists of two molecules of glucose and is isomeric with sucrose.

Identifier: GO:0015771
Parent terms: is a disaccharide transport
Aspect: biological process
Evidence codes: EXP inferred from experiment; IBA biological aspect of ancestor; IDA direct assay; IEA electronic annotation

Genes annotated directly (4):
- ycjN (putative ABC transporter periplasmic binding protein YcjN): involved in, IEA
- treB (trehalose-specific PTS enzyme IIBC component): acts upstream of or within, IDA PMID:2160944; IDA PMID:6370169; EXP PMID:7608078 | involved in, IEA; IBA
- ascF (cryptic beta-glucoside specific PTS enzyme IIBC component): involved in, IBA
- bglF (cryptic beta-glucoside specific PTS enzyme II/BglG kinase/BglG phosphatase): involved in, IBA
